Transcription factor: Nr1i3 (nuclear receptor subfamily 1, group I, member 3)
Species: Mus musculus
Database: TFLink, small- and large-scale evidence

Targets (12):
- Thrsp (thyroid hormone responsive)
- Sqle (squalene epoxidase)
- Cyp7a1 (cytochrome P450, family 7, subfamily a, polypeptide 1)
- Ppara (peroxisome proliferator activated receptor alpha)
- Mcl1 (myeloid cell leukemia sequence 1)
- Cpt1a (carnitine palmitoyltransferase 1a, liver)
- Ppig (peptidyl-prolyl isomerase G (cyclophilin G))
- Cyp3a11 (cytochrome P450, family 3, subfamily a, polypeptide 11)
- Atp6v1e1 (ATPase, H+ transporting, lysosomal V1 subunit E1)
- Pck1 (phosphoenolpyruvate carboxykinase 1, cytosolic)
- Akr1b7 (aldo-keto reductase family 1, member B7)
- Cyp2b10 (cytochrome P450, family 2, subfamily b, polypeptide 10)
